GO term: endochitinase activity
Species: Dictyostelium discoideum
Database: Gene Ontology annotations
Description: Catalysis of the hydrolysis of nonterminal (1->4)-beta linkages of N-acetyl-D-glucosamine (GlcNAc) polymers of chitin and chitodextrins. Typically, endochitinases cleave randomly within the chitin chain.
Identifier: GO:0008843
Synonyms: 1,4-beta-poly-N-acetylglucosaminidase; chitinase; chitodextrinase; poly-beta-glucosaminidase
Parent terms: is a chitinase activity
Aspect: molecular function
Evidence codes: IBA biological aspect of ancestor

Genes annotated directly (2):
- DDB_G0278071 (hypothetical protein): enables, IBA
- DDB_G0268090 (glycoside hydrolase family 18 protein): enables, IBA
